Organism: Mus musculus
Source: miEAA, GO Annotations indirect mature

microRNAs (66):
mmu-let-7b-5p, mmu-let-7c-5p, mmu-miR-10a-5p, mmu-miR-10b-5p, mmu-miR-1187, mmu-miR-122-5p, mmu-miR-125b-5p, mmu-miR-129-5p, mmu-miR-149-5p, mmu-miR-15a-5p, mmu-miR-16-5p, mmu-miR-17-5p, mmu-miR-181a-5p, mmu-miR-188-5p, mmu-miR-1904, mmu-miR-1953, mmu-miR-195a-5p, mmu-miR-204-5p, mmu-miR-210-3p, mmu-miR-211-5p, mmu-miR-23a-3p, mmu-miR-26a-5p, mmu-miR-27a-3p, mmu-miR-297a-5p, mmu-miR-297b-3p,
mmu-miR-297b-5p, mmu-miR-297c-5p, mmu-miR-298-5p, mmu-miR-29b-3p, mmu-miR-301b-3p, mmu-miR-3057-3p, mmu-miR-3082-5p, mmu-miR-3090-3p, mmu-miR-3098-3p, mmu-miR-30e-5p, mmu-miR-3100-5p, mmu-miR-3103-3p, mmu-miR-3105-3p, mmu-miR-340-5p, mmu-miR-34a-5p, mmu-miR-384-3p, mmu-miR-425-5p, mmu-miR-429-3p, mmu-miR-449a-5p, mmu-miR-450b-3p, mmu-miR-451a, mmu-miR-466a-3p, mmu-miR-466a-5p, mmu-miR-466d-3p, mmu-miR-466d-5p,
mmu-miR-466e-3p, mmu-miR-466e-5p, mmu-miR-466i-5p, mmu-miR-466k, mmu-miR-466l-3p, mmu-miR-466l-5p, mmu-miR-466p-5p, mmu-miR-467a-5p, mmu-miR-467g, mmu-miR-497a-5p, mmu-miR-503-5p, mmu-miR-511-3p, mmu-miR-5113, mmu-miR-692, mmu-miR-709, mmu-miR-9-5p

microRNA set: B cell apoptotic process (GO:0001783)
